propiomazine
Homo sapiens, DrugCentral

Targets (12):
- ADRA1B (adrenoceptor alpha 1B): gpcr
- CHRM1 (cholinergic receptor muscarinic 1): gpcr
- CHRM2 (cholinergic receptor muscarinic 2): gpcr
- CHRM3 (cholinergic receptor muscarinic 3): gpcr
- CHRM4 (cholinergic receptor muscarinic 4): gpcr
- CHRM5 (cholinergic receptor muscarinic 5): gpcr
- DRD1 (dopamine receptor D1): gpcr
- DRD2 (dopamine receptor D2): gpcr
- DRD4 (dopamine receptor D4): gpcr
- HRH1 (histamine receptor H1): antagonist; mechanism of action; gpcr
- HTR2A (5-hydroxytryptamine receptor 2A): gpcr
- HTR2C (5-hydroxytryptamine receptor 2C): gpcr
